NOP53 (Saccharomyces cerevisiae): relations recorded in curated interaction databases

NOP53 interacts with ALG5 (IntAct) [PMID 16554755]; ARR1 (BioGRID) [PMID 22875988]; BMS1 (BioGRID) [PMID 22875988]; CCR4 (BioGRID) [PMID 29158339]; ESF1 (IntAct/BioGRID) [PMID 16554755]; FPR3 (IntAct/BioGRID) [PMID 15686447, 21179020, 25877921]; GGA2 (BioGRID) [PMID 22875988]; NIP7 (BioGRID) [PMID 16128814]; NOC4 (BioGRID) [PMID 29361028]; NOP2 (BioGRID) [PMID 15686447]; NOP58 (BioGRID) [PMID 18631361, 21558325]; NOP9 (IntAct) [PMID 14690591]; ORC1 (BioGRID) [PMID 20595233]; RAD1 (IntAct/BioGRID) [PMID 16554755]; RPF2 (IntAct/BioGRID) [PMID 16554755, 21926967, 23788678, 28115637]; RPL3 (BioGRID) [PMID 15686447]; RRN3 (BioGRID) [PMID 18631361]; RRP12 (IntAct/BioGRID) [PMID 25877921]; RRP36 (IntAct) [PMID 14690591]; RRS1 (IntAct) [PMID 16554755]; SGM1 (BioGRID) [PMID 22875988]; SGO1 (BioGRID) [PMID 22875988]; SPC25 (BioGRID) [PMID 22875988]; SSA1 (IntAct) [PMID 19536198]; SSA2 (IntAct) [PMID 19536198].
NOP53 interacts with TAF1 (BioGRID) [PMID 22875988]; TOP1 (BioGRID) [PMID 22875988]; TPK1 (BioGRID) [PMID 16319894]; TSR1 (IntAct/BioGRID) [PMID 16554755]; TSR2 (IntAct/BioGRID) [PMID 16554755].